Set: retrograde vesicle-mediated transport, Golgi to ER (GO:0006890)
Species: Caenorhabditis elegans
Database: WormEnrichr library GO Biological Process 2018
Set type: genes annotated to a Gene Ontology biological process

Genes (19):
tat-5 rfgp-2 cogc-4 copz-1 syx-18 Y41C4A.11 rab-6.2 F11A10.6 rer-1 ergi-3 rab-6.1 tat-6 copa-1 ergi-1 Y47G6A.18 sec-22 ergi-2 copd-1 copb-2
